Organism: Mus musculus
Source: miEAA, NPInter precursor

microRNAs (6):
- mmu-mir-125b-1
- mmu-mir-21a
- mmu-mir-125a
- mmu-mir-302a
- mmu-mir-29a
- mmu-mir-212

microRNA set: NONMMUG027055
